# Fliedner-Zweier syndrome

Organism: Danio rerio
Source: Alliance of Genome Resources disease annotations
Evidence codes: IEA electronic annotation

A syndromic intellectual disability characterized by variable manifestations including mild intellectual disability, seizures, behavioral abnormalities, and skeletal and structural anomalies that has material basis in heterozygous mutation in the SCAF4 gene on chromosome 21q22.

Associated genes (2):
- scaf4a (SR-related CTD-associated factor 4a): implicated via orthology, IEA based on SCAF4 (Hsa)
- scaf4b (SR-related CTD-associated factor 4b): implicated via orthology, IEA based on SCAF4 (Hsa)

Identifier: DOID:0070653
Synonyms: FZS; SCAF4-related syndromic intellectual disability
Parent terms: is a autosomal dominant disease; is a syndromic intellectual disability
